Disease: combined oxidative phosphorylation deficiency 47
Species: Homo sapiens
Database: Rat Genome Database disease ontology annotations
Description: A combined oxidative phosphorylation deficiency that has material basis in homozygous or compound heterozygous mutation in the MRPS28 gene on chromosome 8q21.13.
Identifier: DOID:0112114
Synonyms: COXPD47
Parent terms: is a autosomal recessive disease; is a combined oxidative phosphorylation deficiency
Evidence codes: IAGP association of genotype and phenotype

Genes annotated directly (1):
- MRPS28 (mitochondrial ribosomal protein S28): IAGP from OMIM
